death-inducing signaling complex
Mus musculus, Gene Ontology annotations

A protein complex formed by the association of signaling proteins with a death receptor upon ligand binding. The complex includes procaspases and death domain-containing proteins in addition to the ligand-bound receptor, and may control the activation of caspases 8 and 10.

Identifier: GO:0031264
Synonyms: death receptor-induced signaling complex; death receptor-induced signalling complex; death-inducing signalling complex; DISC; DISC protein complex
Parent terms: is a plasma membrane protein complex
Child terms with annotated genes: CD95 death-inducing signaling complex (4)
Aspect: cellular component
Evidence codes: IBA biological aspect of ancestor; IEA electronic annotation; ISO sequence orthology

Genes annotated directly (6):
- Casp3 (caspase 3): part of, IBA; ISO; IEA
- Casp8 (caspase 8): part of, ISO; IEA
- Cflar (CASP8 and FADD-like apoptosis regulator): part of, ISO; IEA
- Fadd (Fas associated via death domain): part of, ISO; IEA
- Fas (Fas cell surface death receptor): part of, ISO
- Ripk1 (receptor (TNFRSF)-interacting serine-threonine kinase 1): part of, IEA; ISO
